# granular corneal dystrophy 2

Organism: Xenopus tropicalis
Source: Alliance of Genome Resources disease annotations
Evidence codes: IEA electronic annotation

An corneal granular dystrophy that is characterized by recurrent erosions and stellate or thorn-like opacification located in the cornea, hyaline and amyloid deposits in the stroma, and progressive vision loss later in life, and has material basis in autosomal dominant inheritance of mutation of transforming growth factor beta-induced gene on chromosome 5q31.1, which encodes keratoepithelin. Abnormalities lead to increased hyaline and amyloid protein deposition and disruption of the corneal surface.

Associated genes (1):
- tgfbi (transforming growth factor beta induced): implicated via orthology, IEA based on TGFBI (Hsa)

Identifier: DOID:0060444
Synonyms: ACD; Avellino corneal dystrophy; CDA; CGD2; combined granular-lattice corneal dystrophies; combined granular-lattice corneal dystrophy
Parent terms: is a granular corneal dystrophy
